# murf1

Organism: Homo sapiens
Source: Harmonizome dataset GeneRIF Biological Term Annotations
Set type: biological term
Association: gene-biological term associations from literature-supported statements describing functions of genes
Measurement: association by literature curation

Genes (10):
FBXO32 FOXO1 FOXO3 HSD11B1 IL6 MYBPC3 SMAD3 TPP2 TRIM63 TTN
